Myotis lucifugus: curated Gene Ontology annotations (part 3 of 3)
Source: UniProt-GOA
Evidence codes: ISS sequence or structural similarity

negative regulation of tumor necrosis factor production (biological process, GO:0032720)
- GAS6: involved in, ISS

negative regulation of tumor necrosis factor-mediated signaling pathway (biological process, GO:0010804)
- GAS6: involved in, ISS

negative regulation of type II interferon production (biological process, GO:0032689)
- GAS6: involved in, ISS

neuron cellular homeostasis (biological process, GO:0070050)
- TYRO3: involved in, ISS

neutrophil chemotaxis (biological process, GO:0030593)
- LOC102437330: involved in, ISS

nuclear receptor-mediated steroid hormone signaling pathway (biological process, GO:0030518)
- MED1: involved in, ISS

osteoblast differentiation (biological process, GO:0001649)
- LOC102437330: involved in, ISS

ovulation cycle (biological process, GO:0042698)
- TYRO3: involved in, ISS

oxidative stress-induced premature senescence (biological process, GO:0090403)
- PLA2R1: involved in, ISS

peptide metabolic process (biological process, GO:0006518)
- MME: involved in, ISS

peripheral nervous system axon regeneration (biological process, GO:0014012)
- APOD: involved in, ISS

phagocytosis (biological process, GO:0006909)
- GAS6: involved in, ISS

phagocytosis, engulfment (biological process, GO:0006911)
- AIF1: involved in, ISS

phosphate-containing compound metabolic process (biological process, GO:0006796)
- TGFB1: involved in, ISS

phosphatidylinositol biosynthetic process (biological process, GO:0006661)
- PLCG2: involved in, ISS
- CDS1: involved in, ISS

phospholipase C-activating G protein-coupled receptor signaling pathway (biological process, GO:0007200)
- VEGFA: involved in, ISS

pilomotor reflex (biological process, GO:0097195)
- HPN: involved in, ISS

platelet activation (biological process, GO:0030168)
- TYRO3: involved in, ISS

platelet aggregation (biological process, GO:0070527)
- TYRO3: involved in, ISS

podocyte development (biological process, GO:0072015)
- MAGI2: involved in, ISS

podocyte differentiation (biological process, GO:0072112)
- PTPRO: involved in, ISS

positive regulation of BMP signaling pathway (biological process, GO:0030513)
- SULF1: involved in, ISS

positive regulation of DNA damage response, signal transduction by p53 class mediator (biological process, GO:0043517)
- PLA2R1: involved in, ISS

positive regulation of DNA-templated transcription (biological process, GO:0045893)
- TGFBR1: involved in, ISS
- MLLT11: involved in, ISS
- TGFB3: involved in, ISS
- PPARGC1A: involved in, ISS

positive regulation of ERK1 and ERK2 cascade (biological process, GO:0070374)
- LOC102417491: involved in, ISS
- LOC102437330: involved in, ISS
- F2R: involved in, ISS

positive regulation of G1/S transition of mitotic cell cycle (biological process, GO:1900087)
- AIF1: involved in, ISS

positive regulation of MAPK cascade (biological process, GO:0043410)
- VEGFA: involved in, ISS

positive regulation of Rho protein signal transduction (biological process, GO:0035025)
- F2R: involved in, ISS

positive regulation of SMAD protein signal transduction (biological process, GO:0060391)
- TGFB2: involved in, ISS
- TGFB1: involved in, ISS

positive regulation of T cell migration (biological process, GO:2000406)
- AIF1: involved in, ISS

positive regulation of T cell proliferation (biological process, GO:0042102)
- AIF1: involved in, ISS

positive regulation of TOR signaling (biological process, GO:0032008)
- FLCN: involved in, ISS
- F3: involved in, ISS
- GAS6: involved in, ISS

positive regulation of TORC1 signaling (biological process, GO:1904263)
- FNIP2: involved in, ISS

positive regulation of Wnt signaling pathway (biological process, GO:0030177)
- SULF1: involved in, ISS

positive regulation of angiogenesis (biological process, GO:0045766)
- F3: involved in, ISS
- LOC102417491: involved in, ISS
- VEGFA: involved in, ISS
- PTGIS: involved in, ISS
- HYAL1: involved in, ISS

positive regulation of apoptotic process (biological process, GO:0043065)
- FLCN: involved in, ISS
- MLLT11: involved in, ISS

positive regulation of arachidonate secretion (biological process, GO:0090238)
- PLA2R1: involved in, ISS

positive regulation of axon extension involved in axon guidance (biological process, GO:0048842)
- MEGF8: involved in, ISS (occurs in trigeminal nerve; occurs in dorsal root ganglion; occurs in radial nerve; occurs in vagus nerve)

positive regulation of blood coagulation (biological process, GO:0030194)
- F2R: involved in, ISS

positive regulation of blood vessel endothelial cell migration (biological process, GO:0043536)
- VEGFA: involved in, ISS
- TGFB1: involved in, ISS

positive regulation of bone mineralization (biological process, GO:0030501)
- BMP2: involved in, ISS

positive regulation of bone mineralization involved in bone maturation (biological process, GO:1900159)
- BMP2: involved in, ISS

positive regulation of calcium ion transport (biological process, GO:0051928)
- LOC102437330: involved in, ISS

positive regulation of calcium-mediated signaling (biological process, GO:0050850)
- LOC102437330: involved in, ISS

positive regulation of cardioblast differentiation (biological process, GO:0051891)
- TGFB2: involved in, ISS

positive regulation of cartilage development (biological process, GO:0061036)
- BMPR1B: involved in, ISS
- BMPR2: involved in, ISS

positive regulation of cell adhesion (biological process, GO:0045785)
- VEGFA: involved in, ISS
- TFE3: involved in, ISS
- HYAL1: involved in, ISS

positive regulation of cell adhesion mediated by integrin (biological process, GO:0033630)
- TGFB2: involved in, ISS

positive regulation of cell growth (biological process, GO:0030307)
- HPN: involved in, ISS
- HYAL1: involved in, ISS

positive regulation of cell migration (biological process, GO:0030335)
- LOC102437330: involved in, ISS
- F2R: involved in, ISS
- TGFB1: involved in, ISS

positive regulation of cell migration involved in sprouting angiogenesis (biological process, GO:0090050)
- VEGFA: involved in, ISS

positive regulation of cell population proliferation (biological process, GO:0008284)
- TGFB2: involved in, ISS
- VEGFA: involved in, ISS
- TGFB3: involved in, ISS
- TGFB1: involved in, ISS

positive regulation of cell proliferation by VEGF-activated platelet derived growth factor receptor signaling pathway (biological process, GO:0038091)
- VEGFA: involved in, ISS

positive regulation of cell-substrate adhesion (biological process, GO:0010811)
- PPM1F: involved in, ISS

positive regulation of chemotaxis (biological process, GO:0050921)
- PPM1F: involved in, ISS
- TGFB1: involved in, ISS

positive regulation of collagen biosynthetic process (biological process, GO:0032967)
- TGFB3: involved in, ISS
- TGFB1: involved in, ISS

positive regulation of cytokine production (biological process, GO:0001819)
- PLA2R1: involved in, ISS

positive regulation of cytokine-mediated signaling pathway (biological process, GO:0001961)
- GAS6: involved in, ISS

positive regulation of cytokinesis (biological process, GO:0032467)
- PKP4: involved in, ISS

positive regulation of cytosolic calcium ion concentration (biological process, GO:0007204)
- F2R: involved in, ISS

positive regulation of endothelial cell apoptotic process (biological process, GO:2000353)
- F3: involved in, ISS

positive regulation of endothelial cell migration (biological process, GO:0010595)
- VEGFA: involved in, ISS

positive regulation of endothelial cell proliferation (biological process, GO:0001938)
- F3: involved in, ISS
- VEGFA: involved in, ISS
- TGFBR1: involved in, ISS

positive regulation of epidermal growth factor receptor signaling pathway (biological process, GO:0045742)
- TGFB1: acts upstream of, ISS

positive regulation of epithelial cell migration (biological process, GO:0010634)
- TGFB2: involved in, ISS
- PPM1F: involved in, ISS

positive regulation of epithelial to mesenchymal transition (biological process, GO:0010718)
- TGFB2: involved in, ISS
- TGFB3: involved in, ISS
- TGFB1: involved in, ISS

positive regulation of execution phase of apoptosis (biological process, GO:1900119)
- PTGIS: involved in, ISS

positive regulation of fibroblast migration (biological process, GO:0010763)
- TGFB1: involved in, ISS

positive regulation of fibroblast proliferation (biological process, GO:0048146)
- GAS6: involved in, ISS

positive regulation of filopodium assembly (biological process, GO:0051491)
- LOC102441540: involved in, ISS

positive regulation of focal adhesion assembly (biological process, GO:0051894)
- PPM1F: involved in, ISS

positive regulation of gene expression (biological process, GO:0010628)
- ACTA2: involved in, ISS (has input UniProtKB:E1C3A6)
- HPN: involved in, ISS
- ACTC1: involved in, ISS (has input UniProtKB:E1C3A6)
- TGFBR1: involved in, ISS
- PPM1F: involved in, ISS
- LOC102437330: involved in, ISS
- ACTG2: involved in, ISS (has input UniProtKB:E1C3A6)
- MED1: involved in, ISS
- GAS6: involved in, ISS
- HMGB2: involved in, ISS

positive regulation of glomerular filtration (biological process, GO:0003104)
- GAS6: involved in, ISS

positive regulation of growth (biological process, GO:0045927)
- PPM1F: involved in, ISS

positive regulation of heart contraction (biological process, GO:0045823)
- TGFB2: involved in, ISS

positive regulation of hepatocyte proliferation (biological process, GO:2000347)
- HPN: involved in, ISS

positive regulation of hyaluranon cable assembly (biological process, GO:1900106)
- HYAL1: involved in, ISS

positive regulation of inflammatory response (biological process, GO:0050729)
- LOC102437330: involved in, ISS
- HYAL2: involved in, ISS

positive regulation of integrin biosynthetic process (biological process, GO:0045726)
- TGFB2: acts upstream of, ISS

positive regulation of interleukin-1 beta production (biological process, GO:0032731)
- LOC102437330: involved in, ISS

positive regulation of interleukin-17 production (biological process, GO:0032740)
- TGFB1: involved in, ISS

positive regulation of interleukin-6 production (biological process, GO:0032755)
- HYAL2: involved in, ISS

positive regulation of interleukin-8 production (biological process, GO:0032757)
- LOC102417491: involved in, ISS
- HYAL2: involved in, ISS

positive regulation of isotype switching to IgA isotypes (biological process, GO:0048298)
- TGFB1: involved in, ISS

positive regulation of keratinocyte differentiation (biological process, GO:0045618)
- MED1: involved in, ISS

positive regulation of mitochondrial depolarization (biological process, GO:0051901)
- MLLT11: involved in, ISS

positive regulation of monocyte chemotaxis (biological process, GO:0090026)
- AIF1: involved in, ISS

positive regulation of natural killer cell chemotaxis (biological process, GO:2000503)
- LOC102437330: involved in, ISS

positive regulation of natural killer cell differentiation (biological process, GO:0032825)
- GAS6: involved in, ISS

positive regulation of neuron apoptotic process (biological process, GO:0043525)
- TGFB2: involved in, ISS
- LOC102437330: involved in, ISS

positive regulation of neuron projection development (biological process, GO:0010976)
- LOC102441540: involved in, ISS

positive regulation of peroxisome proliferator activated receptor signaling pathway (biological process, GO:0035360)
- PTGIS: involved in, ISS

positive regulation of phagocytosis (biological process, GO:0050766)
- GAS6: involved in, ISS

positive regulation of phosphatidylinositol 3-kinase/protein kinase B signal transduction (biological process, GO:0051897)
- TGFB2: involved in, ISS
- LOC102417491: involved in, ISS
- F2R: involved in, ISS
- TYRO3: involved in, ISS
- GAS6: involved in, ISS

positive regulation of plasminogen activation (biological process, GO:0010756)
- HPN: involved in, ISS
- CLEC3B: involved in, ISS

positive regulation of platelet-derived growth factor receptor signaling pathway (biological process, GO:0010641)
- F3: involved in, ISS

positive regulation of positive chemotaxis (biological process, GO:0050927)
- VEGFA: involved in, ISS

positive regulation of protein export from nucleus (biological process, GO:0046827)
- GAS6: involved in, ISS

positive regulation of protein import into nucleus (biological process, GO:0042307)
- TGFB1: involved in, ISS

positive regulation of protein kinase activity (biological process, GO:0045860)
- GAS6: involved in, ISS (has input UniProtKB:P30530)

positive regulation of protein metabolic process (biological process, GO:0051247)
- TGFB1: involved in, ISS

positive regulation of protein phosphorylation (biological process, GO:0001934)
- GAS6: involved in, ISS

positive regulation of protein secretion (biological process, GO:0050714)
- TGFB2: involved in, ISS

positive regulation of protein-containing complex assembly (biological process, GO:0031334)
- TGFB1: involved in, ISS

positive regulation of receptor internalization (biological process, GO:0002092)
- MAGI2: involved in, ISS
- VEGFA: involved in, ISS

positive regulation of release of cytochrome c from mitochondria (biological process, GO:0090200)
- MLLT11: involved in, ISS

positive regulation of smooth muscle cell chemotaxis (biological process, GO:0071673)
- AIF1: involved in, ISS

positive regulation of smooth muscle cell proliferation (biological process, GO:0048661)
- AIF1: involved in, ISS
- SULF1: involved in, ISS

positive regulation of stress fiber assembly (biological process, GO:0051496)
- ARHGEF15: involved in, ISS

positive regulation of stress-activated MAPK cascade (biological process, GO:0032874)
- TGFB2: involved in, ISS

positive regulation of superoxide anion generation (biological process, GO:0032930)
- TGFB1: involved in, ISS

positive regulation of thyroid hormone generation (biological process, GO:2000611)
- HPN: involved in, ISS

positive regulation of timing of catagen (biological process, GO:0051795)
- TGFB2: involved in, ISS

positive regulation of transcription by RNA polymerase II (biological process, GO:0045944)
- BMP2: involved in, ISS
- VEGFA: involved in, ISS
- PPARGC1A: involved in, ISS
- TFE3: involved in, ISS
- MED1: involved in, ISS
- TGFB1: involved in, ISS

positive regulation of transcription initiation by RNA polymerase II (biological process, GO:0060261)
- MED1: involved in, ISS

positive regulation of transforming growth factor beta receptor signaling pathway (biological process, GO:0030511)
- FLCN: involved in, ISS

positive regulation of tumor necrosis factor production (biological process, GO:0032760)
- LOC102437330: involved in, ISS

positive regulation of urine volume (biological process, GO:0035810)
- HAS2: involved in, ISS
- HYAL2: involved in, ISS

positive regulation of vasoconstriction (biological process, GO:0045907)
- F2R: involved in, ISS

potassium ion transmembrane transport (biological process, GO:0071805)
- HPN: involved in, ISS
- KCNK2: involved in, ISS

prolactin secretion (biological process, GO:0070459)
- VIP: involved in, ISS

prostaglandin biosynthetic process (biological process, GO:0001516)
- PTGIS: involved in, ISS

protein folding (biological process, GO:0006457)
- PPIB: involved in, ISS

protein localization to plasma membrane (biological process, GO:0072659)
- GAS6: involved in, ISS

protein phosphorylation (biological process, GO:0006468)
- GAS6: involved in, ISS

protein sumoylation (biological process, GO:0016925)
- SUMO1 (Small ubiquitin-related modifier): involved in, ISS
- LOC102417426 (Small ubiquitin-related modifier): involved in, ISS

proteoglycan biosynthetic process (biological process, GO:0030166)
- BMPR1B: involved in, ISS
- BMPR2: involved in, ISS

proteolysis (biological process, GO:0006508)
- HPN: involved in, ISS
- MME: involved in, ISS

putrescine metabolic process (biological process, GO:0009445)
- LOC102429790: involved in, ISS

reactive oxygen species metabolic process (biological process, GO:0072593)
- PLA2R1: involved in, ISS

receptor catabolic process (biological process, GO:0032801)
- TGFB1: involved in, ISS

receptor clustering (biological process, GO:0043113)
- MAGI2: involved in, ISS

receptor-mediated endocytosis (biological process, GO:0006898)
- PLA2R1: involved in, ISS

receptor-mediated virion attachment to host cell (biological process, GO:0046813)
- GAS6: involved in, ISS in interaction with taxon 10245

regulation of RNA biosynthetic process (biological process, GO:2001141)
- MED1: involved in, ISS

regulation of Rho protein signal transduction (biological process, GO:0035023)
- PKP4: involved in, ISS

regulation of TOR signaling (biological process, GO:0032006)
- FLCN: involved in, ISS

regulation of behavior (biological process, GO:0050795)
- LOC102437330: involved in, ISS

regulation of cell population proliferation (biological process, GO:0042127)
- TGFB2: involved in, ISS

regulation of cell shape (biological process, GO:0008360)
- HPN: involved in, ISS
- VEGFA: involved in, ISS
- LOC102437330: involved in, ISS

regulation of epithelial to mesenchymal transition (biological process, GO:0010717)
- TGFBR1: involved in, ISS

regulation of gene expression (biological process, GO:0010468)
- TGFBR1: involved in, ISS
- MEGF8: involved in, ISS (results in morphogenesis of ophthalmic nerve)

regulation of glomerular filtration (biological process, GO:0003093)
- PTPRO: involved in, ISS

regulation of interleukin-1 beta production (biological process, GO:0032651)
- F2R: involved in, ISS

regulation of neurogenesis (biological process, GO:0050767)
- HMGB2: involved in, ISS

regulation of pro-B cell differentiation (biological process, GO:2000973)
- FLCN: involved in, ISS

regulation of sensory perception of pain (biological process, GO:0051930)
- LOC102437330: involved in, ISS

regulation of stem cell proliferation (biological process, GO:0072091)
- HMGB2: involved in, ISS

regulation of thalamus size (biological process, GO:0090067)
- SLC6A4 (Transporter): involved in, ISS

regulation of transforming growth factor beta2 production (biological process, GO:0032909)
- TGFB2: involved in, ISS

release of sequestered calcium ion into cytosol (biological process, GO:0051209)
- PLCG2: involved in, ISS

release of sequestered calcium ion into cytosol by sarcoplasmic reticulum (biological process, GO:0014808)
- LOC102437330: involved in, ISS

renal water absorption (biological process, GO:0070295)
- HAS2: involved in, ISS
- HYAL2: involved in, ISS

replicative senescence (biological process, GO:0090399)
- PLA2R1: involved in, ISS
- MME: involved in, ISS

respiratory electron transport chain (biological process, GO:0022904)
- PPARGC1A: involved in, ISS

response to UV-A (biological process, GO:0070141)
- CCND1: involved in, ISS

response to antibiotic (biological process, GO:0046677)
- HSP90AA1: involved in, ISS
- HYAL1: involved in, ISS

response to axon injury (biological process, GO:0048678)
- APOD: involved in, ISS
- LOC102441540: involved in, ISS

response to cholesterol (biological process, GO:0070723)
- LOC102437330: involved in, ISS
- TGFB1: involved in, ISS

response to cold (biological process, GO:0009409)
- HSPD1 (60 kDa heat shock protein, mitochondrial): involved in, ISS
- HSP90AA1: involved in, ISS

response to estradiol (biological process, GO:0032355)
- TGFB1: involved in, ISS

response to glucose (biological process, GO:0009749)
- LPL: involved in, ISS

response to heat (biological process, GO:0009408)
- HSP90AA1: involved in, ISS
- CKM: involved in, ISS

response to hypoxia (biological process, GO:0001666)
- VEGFA: involved in, ISS
- TGFB3: involved in, ISS

response to interleukin-1 (biological process, GO:0070555)
- LOC102417491: involved in, ISS

response to interleukin-6 (biological process, GO:0070741)
- LOC102417491: involved in, ISS

response to lipopolysaccharide (biological process, GO:0032496)
- F2R: involved in, ISS
- HMGB2: involved in, ISS

response to mechanical stimulus (biological process, GO:0009612)
- LOC102417491: involved in, ISS

response to muscle activity (biological process, GO:0014850)
- PPARGC1A: involved in, ISS

response to progesterone (biological process, GO:0032570)
- TGFB2: involved in, ISS
- TGFB3: involved in, ISS
- TGFB1: involved in, ISS

response to reactive oxygen species (biological process, GO:0000302)
- APOD: involved in, ISS
- HYAL1: involved in, ISS
- HYAL2: involved in, ISS

response to thyroid hormone (biological process, GO:0097066)
- HPN: involved in, ISS

response to toxic substance (biological process, GO:0009636)
- LOC102437330: involved in, ISS

response to tumor necrosis factor (biological process, GO:0034612)
- LOC102417491: involved in, ISS

response to virus (biological process, GO:0009615)
- HYAL1: involved in, ISS in interaction with taxon 11746
- HYAL2: involved in, ISS in interaction with taxon 11746

response to wounding (biological process, GO:0009611)
- TGFB2: involved in, ISS
- TGFB1: involved in, ISS

ruffle assembly (biological process, GO:0097178)
- AIF1: involved in, ISS

salivary gland morphogenesis (biological process, GO:0007435)
- TGFB2: involved in, ISS
- TGFB3: involved in, ISS
- TGFB1: involved in, ISS

sarcomere organization (biological process, GO:0045214)
- ACTN1: involved in, ISS (occurs in skeletal muscle myoblast)

secretion by cell (biological process, GO:0032940)
- TYRO3: involved in, ISS

sensory perception of pain (biological process, GO:0019233)
- MME: involved in, ISS

signal transduction (biological process, GO:0007165)
- TGFB2: involved in, ISS
- GAS6: involved in, ISS

signaling (biological process, GO:0023052)
- TGFB2: involved in, ISS
- LOC102437330: involved in, ISS

skeletal muscle fiber development (biological process, GO:0048741)
- ACTN1: involved in, ISS (occurs in skeletal muscle myoblast)

skeletal muscle satellite cell migration (biological process, GO:1902766)
- LOC102430746 (Ras homolog family member A): involved in, ISS
- RHOA (Ras homolog family member A): involved in, ISS
- RHOC (Ras homolog family member C): involved in, ISS

slit diaphragm assembly (biological process, GO:0036060)
- PTPRO: involved in, ISS

spermatogenesis (biological process, GO:0007283)
- TYRO3: involved in, ISS

substrate adhesion-dependent cell spreading (biological process, GO:0034446)
- TYRO3: involved in, ISS

symbiont entry into host cell (biological process, GO:0046718)
- GAS6: involved in, ISS
- HYAL2: involved in, ISS

thrombin-activated receptor signaling pathway (biological process, GO:0070493)
- F2R: involved in, ISS

thyroid hormone receptor signaling pathway (biological process, GO:0002154)
- MED1: involved in, ISS

tissue regeneration (biological process, GO:0042246)
- APOD: involved in, ISS

transforming growth factor beta receptor signaling pathway (biological process, GO:0007179)
- TGFB2: involved in, ISS
- TGFBR1: involved in, ISS
- TGFB3: involved in, ISS
- TGFB1: involved in, ISS

vascular endothelial growth factor receptor signaling pathway (biological process, GO:0048010)
- VEGFA: involved in, ISS
- SULF1: involved in, ISS

viral genome replication (biological process, GO:0019079)
- GAS6: involved in, ISS

wound healing, spreading of cells (biological process, GO:0044319)
- LOC102430746: involved in, ISS
- RHOA: involved in, ISS
- RHOC: involved in, ISS
